LPAR4
Homo sapiens, Harmonizome dataset Pathway Commons Protein-Protein Interactions

lysophosphatidic acid receptor 4. This gene encodes a member of the lysophosphatidic acid receptor family. It may also be related to the P2Y receptors, a family of receptors that bind purine and pyrimidine nucleotides and are coupled to G proteins. The encoded protein may play a role in monocytic differentiation. [provided by RefSeq, Feb 2009] (NCBI Entrez Gene Database, 2846)

Link: http://www.ncbi.nlm.nih.gov/gene/2846
Set type: interacting protein
Association: protein-protein associations from low-throughput or high-throughput protein-protein interaction data
Measurement: association by data aggregation

Genes (64):
HELZ2 HSF4 ARID1A OSBPL1A PCDH9 BCL11A TRIB3 ERCC5 GNAL E2F3 SPTLC2 HNF1A DDX6 HDAC9 EBF1 BCL6 PARP12 PPARGC1A MED23 UTP6 TRAF3IP3 ZMYND8 YY1 DNAH9 TBL1XR1
OLA1 TNFRSF8 ARHGAP35 ELF1 NCOR2 HDAC4 SENP7 MAPK8IP3 SMO CACNA1A KMT2B SAE1 EIF2AK3 PANX3 RPS6KA5 EIF4ENIF1 IDI2 SIN3A BAG3 LSM1 WNT16 CSMD1 WDR35 LPAR2 WNK4
KDM2A POU2F3 HDAC5 ARNT2 EPHB6 MTMR6 EHMT1 SPEN DROSHA ZNF443 ATF7 NKRF PLPP3 KIF13B
